# ZNF80 (zinc finger protein 80)

Organism: Homo sapiens
Source: ChEA3 tissue library, upper GI
Content: genes co-expressed with the factor in samples of this tissue

Co-expressed genes (300):
RPL23AP64 MMP25 HLA-DPB2 IL9R AC098826.5 CH17-13I23.3 GPR61 RP11-1223D19.1 RP11-38C17.1 H2BC14 RP11-632K20.2 PDE4DIPP4 RP11-98J23.2 CROCCP5 RP11-106M3.2 GCNT1P1 EIF4A2P2 AP000797.1 VN1R85P PTP4A2P2 STPG4 ADAD2 RP11-235E17.5 ZNF839 RP11-382B18.5
GOLGA8M PCDHA9 BMS1P7 PPP1R2 BP-2171C21.2 MYOT MYH6 BMS1P21 RP3-511B24.5 FGL1 PARP4P3 RBMY2CP RBMY2DP AC007272.3 HHATL GRIFIN ZNF550 MED28P7 TRGV1 OR7E28P RP11-15B24.3 RP11-23J9.6 SAA2-SAA4 PPP1R2P1 AC003958.1
KRT41P DEFB109B NBPF5P AC131097.4 IGHGP RP11-84A14.6 CATSPERZ PGBD4P3 AC073464.7 RBMY2BP XXBAC-BPG32J3.20 PDZK1P1 NUP210P3 MT1DP RP11-231I13.2 RP11-141C7.5 AC096579.13 RP11-403I13.9 RP11-403P17.5 ACOT6 OOSP1 AQP2 AP005242.1 CTD-2285G11.1 CYP4A26P
WHR1B AC144568.4 ANTXRL RP11-369J21.13 UMOD ANTXRLP1 FAM90A12 RP11-100G15.12 RP11-702H23.2 OR6F1 CTD-2547E10.6 OR5BK1P AL450992.6 IGKJ1 ANKRD20A17P GPR79P RP11-885B4.2 SAA4 OR5BA1P MYBPC1 TPBGL AC027682.1 C5orf67 DPPA2P4 TRGV2
RP11-69H7.2 SIGLEC22P RP11-274B21.13 KRTAP5-2 AC010642.2 RP11-1036E20.7 AC254944.1 IFITM4P RP11-55J15.2 RP11-1221G12.2 AGAP13P BMS1P3 UBE2Q2P11 RP11-73B2.6 RP11-119J18.1 CLDN34 OR1H1P SPTLC1P1 RP3-465N24.5 UBE2L4 AC018804.6 PFN1P10 RP11-303G3.6 CH17-478G19.2 IGKJ2
RP11-132M7.2 AC114737.3 CYP4F25P RNF2P1 PRSS51 RP11-192N10.2 RP11-495P10.10 RP11-65N13.6 TRBV27 XXBAC-BPG181B23.6 CASP8AP2 TTN RPL23AP1 RP11-392E22.5 TSSK1B RP11-12A20.11 DUXAP8 FAM187B2P RP11-236F9.2 KCNK4 HCG22 RP11-58C22.1 IGKV1D-33 HPD AC004381.8
SPDYE18 TSSK2 RP1-172N19.1 LDC1P OR8T1P RPL29P23 TUBA3E FRG2KP RP11-723O4.3 RP11-402G3.5 RP11-157L3.6 RP13-210D15.4 PCBP2P1 RAB40AL CTD-2575K13.6 RP11-440I14.4 GCSHP3 ST3GAL1P1 SNX18P26 RP11-262H14.11 FAM25BP DDIT4L AC007389.1 RP11-403I13.4 RP11-346M5.1
TUBA3D AC010547.9 RNY4P13 AKR1C8 UBE2L2 RP11-508N22.9 RP11-96A1.4 RP11-690I21.3 ADAM21 IGKJ4 RP11-404P21.9 TRGV5 CACNA1S NUS1P2 NBPF7P AP002884.2 SFTA3 CEACAM20 CTD-2313N18.7 RP11-645C24.4 RP13-210D15.9 FAM91A3P RP11-119D9.4 RP11-433C9.3 ZP3RP
BPIFB9P TMSB4XP6 KRT37 PRIM2 MAGEB17 ZNF705EP PYY2 RP11-193F5.4 CYP2G1P DRC11L RP11-343C2.9 OR52H2P SEC22B SIGLEC6 TRIM17 CALML3 REG3G TRGV3 PKD1L3 RP11-848G14.2 IGHE SYT14P1 HMGN2P27 OR6E1P CSPG4P13
IMPA1P1 TRGV4 RPSAP65 OR5BT1P RP11-23J9.7 KRT8P47 HMGN2P35 NLRP3P1 OR52V1P C3orf85 GKN3P RP5-1173I20.1 RP11-50E11.2 ZBTB32 RP11-403F21.4 EIF4BP2 PRAC2 KRT18P60 MRPS6P2 CDRT15 ANKRD18CP LILRA3 RP11-119F19.4 LDHAL6B TRPV5
AC055876.1 NRN1L RP11-244K5.6 PRSS44P CTC-250P20.2 MYH7 HNRNPA1P7 CDRT15P1 FAM238A RP11-402G3.3 HSFY2 XX-FW81066F1.2 KRT18P7 UOX RP1-172H20.4 AC093724.2 SLC25A24P1 TP53TG3D ENPP7P4 HSD3BP5 ORM1 IL9RP3 RP11-81A22.5 FDPSP7 MAFIP
RP11-77K12.5 IFNWP19 IGKV3OR2-268 CSPG4P5 RBBP4P2 CTD-2007N20.1 FAM25C CCDC179 SPATA20P1 ENPP7P3 RBMY2AP VWFP1 RNASE2 DPYS RP11-184J23.2 AF001550.9 RP11-506K19.1 GAPDHS AL365273.1 HMGN2P36 RPL23AP51 MT1CP RP11-727A23.8 LRRC37A15P MRPL35P3
